Organism: Homo sapiens
Source: Enrichr library Transcription Factor PPIs
Set type: proteins that physically interact with the named protein or belong to its complex

Genes (48):
APLP2, ATF3, ATF4, BATF, BATF2, BATF3, BDNF, BRCA1, CEBPB, CREBBP, EP300, ESR1, FOS, FOSB, FOSL1, FOSL2, GSK3B, HOXA7, ITCH, JDP2, JUN, MAFG, MAP2, MAPK14, MAPK6,
MAPK8, MAPK9, NEU1, NFE2L1, NINL, NPM1, PKIA, SAT1, SET, SMAD3, SMAD4, SMARCA4, SMARCD1, SMURF1, SUMO2, TCERG1, TCL1A, TDG, UBC, USP24, YY1, ZNF595, ZNF773

Gene set: JUNB
